Organism: Homo sapiens
Source: Enrichr library Rare Diseases AutoRIF Gene Lists
Set type: genes associated with a disease
Resource: https://amp.pharm.mssm.edu/geneshot/

Genes (183):
A1BG, ABO, AFP, AGT, AIDA, AIP, AMELY, AMH, AMHR2, APOD, APOE, ARC, AVP, BAD, BAX, BCR, BMPR1A, BORA, BSN, C3, CA1, CA3, CASP3, CCK, CD4,
CD99, CFTR, CGA, CREBBP, CREM, CRP, CYP11A1, CYP17A1, CYP19A1, CYP1B1, CYP21A2, CYP2E1, DCN, DDT, DHH, DPT, EFNB1, EGF, EGFR, ENDOV, EP300, ESR1, ESR2, F12, F2,
FAS, FEM1B, FGFR1, FGG, FMR1, FOS, FOXP2, FRY, G6PD, GAA, GAL, GAN, GAPDH, GATA4, GDI1, GFAP, GGN, GHRH, GLA, GRIP1, GRP, GSS, HARS1, HBA1, HDC,
HEPH, HOXA5, HSD17B2, HSD17B3, IGFBP3, IGFBP5, INSL3, KAT7, KIT, KITLG, KY, LBP, LCT, LHCGR, LOX, LTA, MAGEA11, MAGEA4, MALL, MAMLD1, MECP2, MPG, MPO, MSC, MSN,
MTHFR, MUC1, MUC5AC, NAP1L1, NCOA1, NCOA2, NCOA3, NCOA4, NCOR1, NES, NF1, NGF, NKX3-1, NOS1, NR0B1, NR3C1, NR3C2, NR5A1, OPHN1, OSM, PALM, PAX2, PAX8, PCNA, PGD,
PGK1, PIP, POLE, POLK, POMC, POR, POU5F1, PRL, RELA, REN, RHO, RNF4, RUNX1, S100A6, SACS, SCT, SELE, SF1, SHBG, SLC6A8, SMN1, SNURF, SOX10, SOX9, SP1,
SRC, SRD5A2, SRI, SRL, SRM, SRY, STAR, STS, TANK, TAT, TBX3, TCF20, TCF3, TES, TF, TG, TNFRSF11A, TNFSF11, TRIM28, TSPY1, TYR, UBC, UXT, VDR, VIP,
VIT, VWF, WNT4, WT1, XG, ZFR, ZFX, ZFY

Gene set: Androgen insensitivity syndrome
